hsa-miR-513a-5p
Homo sapiens, Harmonizome dataset TargetScan Predicted Conserved microRNA Targets

Link: http://www.targetscan.org/cgi-bin/targetscan/vert_70/targetscan.cgi?mirg=hsa-miR-513a-5p
Set type: microRNA
Association: target gene-microRNA associations predicted using conserved miRNA seed sequences
Measurement: association by computational motif search

Genes (903):
CAGE1 ST8SIA1 PSRC1 AGFG1 MGAT4A SYNJ1 GYPA SRGAP3 SERP1 ATP23 JRKL EDIL3 ARHGEF26 RBM12B YTHDF3 EPS8 SCN9A SSBP2 TTC39C ADD3 USP47 SS18 FAM76B NAPG LIFR
ACAP2 CLK2 SCN1A SRRM2 SNX10 CHST4 SMC1A WDR43 HHLA1 KAT2B EMSY EHHADH MTCL1 BNIP3L MAP3K12 NPAS3 MAPK7 PLA2G3 ADAM9 UNC5D KRAS TBR1 SNN MAGI2 SYNRG
ASF1A SBF2 TRIM2 NLGN4X PPP6R3 PPP1R9A PPARGC1A EYA1 AKIRIN2 ZNF329 BHLHE22 NSD2 S1PR1 SLC6A3 AP2B1 AK4 ARSJ PDXK SPICE1 CNTNAP2 NTRK2 USP2 MARK1 USP31 TRIM71
CYP1B1 NODAL MARS2 DDAH1 C1QL4 NEO1 TKFC TMEM167A SEMA4F AGPS PDE8A SLC25A43 ANO6 ABLIM1 PXN XPO5 GRSF1 ARHGEF12 ANKRD34B RIC3 USP21 ZNF146 ADGRF2P PPP1R12A MTF1
MARCHF3 DENND5B SLC26A9 UBE2K TMEM33 SMAD2 BCAT1 ELFN2 DRC2 TTLL3 PURA MEX3B ENC1 ARPC4-TTLL3 SYN2 NOD2 RASSF8 CBLN2 LATS2 ZSWIM6 DPYSL5 VSX2 GNAZ APLP2 UBXN7
DCX SLC5A3 PCDHA8 PRKCSH PCDHA9 PCDHA5 TXLNG LIN52 BAALC PCDHA2 PCDHA3 CAP1 PCDHA6 PCDHA7 PCDHA4 PCDHA1 PCDHA11 ASH2L PCDHA10 PCDHA12 PCDHA13 ATAD2B PCDHAC1 PCDHAC2 RBPMS2
IL1RN ZDHHC7 RAPGEF5 IER5 ECE1 TBX19 CNIH3 DPYSL3 ELAVL2 RAG1 MAMLD1 PHLDB3 PCSK2 ZNF169 FUT1 ERICH3 GTF3C2 TMF1 CHD1 SNRK NUP210 CCDC117 DCUN1D4 HIC2 TMEM178B
PGM2L1 SMCR8 CSNK1G1 DPYSL2 ELF3 PDLIM5 EFR3A ABTB3 BTG1 RPRD1B MBD6 RAN UQCC6 TRIM23 PDSS2 MEAF6 TSPAN5 SPATA13 RFX1 LHFPL6 HMGCR GRB2 ADAM11 SFSWAP KHSRP
ICOS SAP30L SEC22A PCGF2 SLC35F4 KCNK2 XIAP CBLL1 MASP1 PPARG SUB1 EDRF1 CKAP4 CDYL RNF207 CDS1 GNB4 GORASP1 TM2D3 CEP135 SPRR2F XPO1 GPR173 CREBL2 GRB10
ARL4C DNAJB9 MMD NEK7 INO80D GOLM1 NR3C1 HIVEP2 TMOD2 OSBPL11 DDRGK1 CSRP2 FBXL20 PPP1R16B FAM133B GOLGA1 CCNK TSC1 EBF3 CALM3 PDZK1IP1 DMXL2 MARCHF5 ZNF346 PIP4K2B
NABP1 GRAMD1C RTL10 LFNG CHERP WSB1 ASB7 GCA SUCO KCTD8 SYP AIDA GXYLT1 BLTP1 FBXO10 EPB41L4A SFRP1 TNRC18 MYCBP TAB3 PHF13 ADGRL2 UBR7 ATF3 MRPS14
CNOT1 ITSN2 CIPC SAV1 LHX8 SMOC2 JPH1 PELI2 MAL2 HOXC11 PTGER3 SLC35A3 SFN RPN2 ZNF106 TENT4B EDEM3 FAM193B GOSR2 PAPOLA EHF NLK DNAJC13 MATCAP2 ADORA2B
GCC2 MTURN BLCAP APPBP2 SLC35F1 AEBP2 ST3GAL6 ZBTB34 STMN2 CDH11 ACVR1C ACLY KCNA4 TSLIG3A PSEN1 NETO1 NR2F6 KLHL29 AGAP2 REPS1 TFAP2B SSH1 NR2F2 PDIA5 NFIA
EPOP NRK TNPO1 FZD4 PTGDR LPAR6 FRMD6 KLF12 ARHGEF9 PDS5B RC3H1 DAPK2 PARD6B PLCL2 RUNX1 B4GALNT4 ASPNAT ZMYM4 ANKRD17 CCSER2 HDX WDR37 ZBTB18 RNF139 NUP153
GSE1 MAP2K4 TSPYL5 NCOA7 BCAN DIPK1A ENPP1 ADAMTSL1 KITLG TSC22D2 ZMAT3 CACNA2D3 RIT1 ARFGEF1 ZBTB10 REPS2 GTF2I CCDC149 DKK2 TMBIM6 NEDD4 MTSS2 PHB1 CCNG1 SSX2IP
AMD1 PAQR9 SP6 CDK8 CREB1 GALNT6 POGLUT3 TEAD1 JAZF1 ATF7 STRBP ENPEP CAPN15 FAM221B ZNF579 MARCHF1 C1GALT1 SHB INSM2 NFKBID ANKRD40 SORL1 SLC6A1 PAN3 LUC7L3
PLEKHA2 SLC7A11 KLHL3 CALD1 RPGRIP1L CHKA NPEPPS PKIA VAV2 HMGCS1 MAPT MATN1 GRM5 TNPO3 TMEM245 BEX3 ROR1 BLTP3A TRABD2B SEPTIN11 KRT3 UQCC1 BACE1 NAP1L3 WWC1
NEK6 CDC14B BMP3 C6orf120 RAB14 RASSF3 CBX5 NPAS4 MICAL3 CCNJ SLC24A2 MSN CACNA1A PAX9 PISD FLRT3 USP45 RAPGEF2 BNIPL PDK3 LIMK1 MATN3 IER3 TNRC6C HOXB8
MSL1 SLC30A7 NR5A2 CHST2 CHRM1 RGS17 PDE8B USP25 ELMOD1 CAVIN2 PLEKHJ1 HOXA10 PLS1 NHS RAB15 CCNA2 PEX5 SPRY2 CHD7 AMPD2 PLK2 FBXW7 ADAMTS6 CBLN3 NECAP1
IL10 STK39 MMP13 SLC16A10 ZFP36 FAM78A STAB2 CDK14 BTG2 GPD1L PATZ1 MITF KIAA0319L SERINC3 HIVEP3 SNTA1 PALM2AKAP2 SLCO3A1 LIMK2 GFPT2 ISL1 CERS6 SRP19 TMCC1 TRAPPC8
GLTP PDHX ANTXR2 SRL SPIDR C1orf52 PDPN TAPT1 RAPGEF3 SLC25A25 RPN1 CCNYL1 CNN3 BCL7A NEURL4 SEMA7A ULK2 LPCAT1 PSD2 PPP3R1 ZFAND3 CDK5R1 STK10 PPP1CC PANK1
SRGAP2 RIPOR2 COL21A1 UNKL TAF5L ABL2 UBE2V1 TOX GALNT1 TMEM248 SLC6A4 GRIA4 PHIP CEP85L ANKRD52 RREB1 MIGA2 PEDS1-UBE2V1 SARM1 COA7 ASPH IRF4 SLC24A4 KIF3A NRBF2
TLK2 APC BAZ2B TCIM SLC27A4 HBEGF GNS OLFM3 ENDOU KDM7A NREP KLHDC3 DCAF12 BCLAF1 FNDC3A KLF8 PIK3CD HOXA5 PLEKHA6 CSNK1D NR2C2 NAP1L5 SPTLC2 ACE SENP1
IPMK VCF1 KLF3 PLXND1 MIER2 EN2 OPA1 ZBTB42 BMPR1A GIGYF1 WNK3 MEPCE SATB2 HOOK3 VAT1L TMEM170B KPNB1 WBP1L PRTG POGLUT1 SCARA3 INSR BAK1 SEMA3B SCARB2
HEG1 SESN2 DCP1A STX5 STX6 PRKCH ANKRD12 RGS6 RNF141 BRSK1 MAP3K14 CNOT6L COMMD3-BMI1 NRCAM BMI1 TENT4A ABCA1 KDM4B RASAL2 MIR1915HG RAP2B ST6GALNAC3 DLL4 LSAMP CDK6
SIK1 SLC20A1 SLC49A4 BCL3 NRAS GATA2 RUNX1T1 PRRC2C SOX8 PRMT2 FGD6 GIPC1 EEIG1 SLC12A2 SLC9A4 AGGF1 ANK3 COLQ UBE2N E2F7 SHISA7 CSF1 ARMC8 NKTR NCALD
UNC13C LONRF2 AAK1 RXRA SOWAHA PRKCD KMT2C TBKBP1 BRPF3 TAOK1 EFNB2 TICAM2 GABRE RUFY3 OPHN1 RETREG3 RBBP4 CSRNP1 NR1D2 CLCN5 CDK18 ITGA2 NRARP COX15 COLGALT2
ING5 AFAP1 EFNA3 AMOTL2 ADAMTS10 SOX11 SMIM17 NIPAL4 MEF2C FBLN5 ZCCHC24 USF3 FZD5 KMT5B MAGT1 EPB41 FRS3 SBK1 SEMA6A MYH10 ADAMTSL3 FBXO46 SHROOM2 PDE10A ERI3
B3GNT7 DTNA RASGRF1 CDH5 CELF2 RYBP MFSD2A RCAN2 MET MON2 GDF6 FEM1C CTNND1 ERG DYRK1A CMTM4 OAF SMCHD1 PPP1R3B RARA NCOA3 CABP1 KCNA7 NGFR NTN1
RNF41 PDE7B ITGA5 RSU1 IKZF1 CYB5B MAP2K7 PDK2 IFITM10 CCM2 ASIC1 RASSF5 FOXN4 NDFIP2 RNF111 ABCB9 TRIL PHLPP2 FOXP4 MDFI AMPD3 PCNX1 CEMIP COL11A2 KRR1
FOSB STX16 GJA5 CREBRF HS2ST1 RBM12 SLC25A44 SS18L1 SP7 BCL11A PRPF19 RAB11FIP2 CRY2 CDC42BPB SEC62 HIC1 DOT1L ONECUT2 ZNF704 ADCY6 GAREM1 PRR14L LPIN2 CYB561A3 TIA1
GZF1 ZRANB1 LRATD2 NOVA1 GPD1 PTPRO COL19A1 TMEM268 CDC25B FBXO33 CPD KIF21B PKNOX2 ZNF516 UBASH3B PRR3 CABLES2 PPIF RBBP5 BBC3 NEXMIF LPIN1 ENAH AGPAT3 BCL2L11
KLF6 KBTBD8 WNT3A UTP25 TENM4 CNR1 ANKS1A ZNF609 TET3 USP46 BRWD3 MAP1B COL5A1 SOCS4 LARP4 LOX OPN5 CACNG2 NEBL CCNY TGFBR3 TRERF1 CD28 ATRX CDIP1
LDLRAD4 NF1 ARHGAP32 NFASC ABHD5 RICTOR TARDBP PLCB3 TNRC6B HYCC1 VANGL1 SHE SPTY2D1 MED12L CDC27 KLHL31 PPM1E C2CD2 NAV2 PTPRJ IGF1 BMP8B ARB2A MOB3B DENND11
CAMK2D MDM4 POU2F1 RORA ZNF331 CCDC50 VANGL2 PEG10 ACVR2B HIF1AN PCGF3 GFPT1 HUNK ST3GAL2 LRP6 BAIAP2 HIPK2 DGKE ZC3H12B ARPP19 MIER3 NSD1 YPEL2 TRIM13 ZBTB39
SLC1A2 SERBP1 ARF3 PDP2 UBFD1 DCP2 MYOCD PTPRT ZFHX3 OTULIN NFIB NAV1 ADAM19 SAMD4A FBXO32 DNAAF9 WIPF2 STRN PPARGC1B RIMS4 MMP16 C1orf21 RUBCN GRIP2 ILDR2
RIMS3 KCMF1 HIP1
